Organism: Homo sapiens
Source: miEAA, miRTarBase mature

microRNAs (62):
hsa-miR-1303 hsa-miR-6873-3p hsa-miR-3145-5p hsa-miR-3689b-3p hsa-miR-6765-5p hsa-miR-6800-3p hsa-miR-939-3p hsa-miR-6807-5p hsa-miR-3689c hsa-miR-6780a-5p hsa-miR-7106-5p hsa-miR-1273h-5p hsa-miR-1233-5p hsa-miR-612 hsa-miR-3183 hsa-miR-6512-3p hsa-miR-3187-5p hsa-miR-766-3p hsa-miR-6720-5p hsa-miR-1304-5p hsa-miR-1260a hsa-miR-4753-3p hsa-miR-1285-3p hsa-miR-7110-3p hsa-miR-1225-3p
hsa-miR-513c-5p hsa-miR-6779-5p hsa-miR-5189-5p hsa-miR-5186 hsa-miR-6883-5p hsa-miR-6785-5p hsa-miR-6778-5p hsa-miR-508-5p hsa-miR-30b-3p hsa-miR-4797-5p hsa-miR-1233-3p hsa-miR-6860 hsa-miR-190a-3p hsa-miR-1224-3p hsa-miR-3689a-3p hsa-miR-149-3p hsa-miR-759 hsa-miR-4723-3p hsa-miR-661 hsa-miR-6799-5p hsa-miR-1260b hsa-miR-6866-5p hsa-miR-485-5p hsa-miR-5586-3p hsa-miR-3188
hsa-miR-6817-3p hsa-miR-877-5p hsa-miR-3975 hsa-miR-130b-5p hsa-miR-2467-5p hsa-miR-6849-3p hsa-miR-6894-5p hsa-miR-6769b-3p hsa-miR-4728-5p hsa-miR-196a-3p hsa-miR-6884-5p hsa-miR-514b-5p

microRNA set: DNAH10OS
